Organism: Homo sapiens
Source: Gene Ontology annotations
Aspect: molecular function
Evidence codes: IBA biological aspect of ancestor; IDA direct assay

Genes annotated directly (2):
- SLC25A42 (solute carrier family 25 member 42): enables, IDA PMID:19429682
- SLC25A17 (solute carrier family 25 member 17): enables, IDA PMID:22185573; IBA

GO term: AMP transmembrane transporter activity
Enables the transfer of AMP, adenosine monophosphate, from one side of a membrane to the other.
Identifier: GO:0080122
Synonyms: adenosine monophosphate transmembrane transporter activity
Parent terms: is a adenine nucleotide transmembrane transporter activity; is a purine ribonucleotide transmembrane transporter activity
